Set: PMC4411553 F4
Species: Homo sapiens
Database: Enrichr library PFOCR Pathways 2023
Study: PMC4411553
Set type: genes read from a pathway figure of a published paper
Resource: https://pfocr.wikipathways.org/

Genes (12):
CYP2B10, ITGA2B, CYP2C19, CYP2C9, CYP2B6, CYP1A2, CYP2C65, ABCB1A, CYP3A4, ABCB1, CYP2C66, ITGB3
